Organism: Homo sapiens
Source: Enrichr library TRANSFAC and JASPAR PWMs
Set type: genes with a predicted binding motif of a transcription factor near the promoter
Resource: http://jaspar.genereg.net/html/DOWNLOAD/

Genes (70):
ADGRD1, ALDH3A1, AMPD1, AP2A2, AXL, C17orf58, CABIN1, CAST, CCDC125, CD109, CD6, CDKN1C, CELF6, CYGB, DCLK2, DPPA5, EN2, FAM20C, FEM1C, FOXI1, FSD2, HES1, HS3ST2, HTR2B, IRX2,
KCNJ4, KRT17, LRFN2, MAGI2, MAP2, MEIS2, MKNK2, MND1, MREG, MYH11, NAA11, NDRG2, NOMO1, NOMO2, NRGN, NRN1, ONECUT1, PDE4A, POU4F1, PPP1R8, PTCHD4, PTGR1, RASGRF1, S100A14, SAMD14,
SIGIRR, SLC35A1, SLITRK1, SNX12, SOCS1, SORCS3, STRA6, SYT8, TENM4, TFDP1, TMEM248, TMEM86B, TRAPPC5, TTC9, WSCD1, ZC3H12A, ZNF10, ZNF141, ZNF827, ZNF860

Set: MIR210 (human)
